Disease: early-onset epilepsy 2
Species: Saccharomyces cerevisiae S288C
Database: Alliance of Genome Resources disease annotations
Description: An epilepsy characterized by neonatal to childhood onset of generalized tonic-clonic seizures that has material basis in heterozygous mutation in the SETD1A gene on chromosome 16p11.2.
Identifier: DOID:0070471
Synonyms: early-onset epilepsy-2 with or without developmental delay; EPEDD; EPEO2; EPILEPSY, EARLY-ONSET, WITH OR WITHOUT DEVELOPMENTAL DELAY
Parent terms: is a autosomal dominant disease; is a Developmental Disabilities; is a early-onset epilepsy
Evidence codes: IEA electronic annotation

Associated genes (1):
- SET1 (histone methyltransferase SET1): implicated via orthology, IEA based on SETD1A (Hsa)
